Phenotype: normal alpha-glucan level
Species: Schizosaccharomyces pombe
Database: PomBase single-locus phenotype annotations
Description: A cell phenotype observed in the vegetative growth phase of the life cycle in which the amount of alpha-D-glucan measured in a cell is normal (i.e. indistinguishable from wild type).
Identifier: FYPO:0001196
Synonyms: normal alpha-D-glucan level; normal alpha-glucan level during vegetative growth; normal cellular alpha-glucan level
Parent terms: is a normal polysaccharide level
Child terms with annotated genes: normal cell wall alpha-glucan level (4)

Genes whose perturbation gives this phenotype (2):
- pck1 (protein kinase C (PKC)-like Pck1): pck1+ (wild_type, Overexpression, Substance quantification) PMID:10504305
- yam8 (plasma membrane stretch-activated calcium ion channel Yam8): yam8delta (deletion, Enzyme assay data) PMID:11016847; ehs1-1 (amino_acid_mutation, Not assayed or wild type, Enzyme assay data) PMID:11016847

Further genes annotated to more specific terms (4):
- aah3 (GPI-anchored glycosyl hydrolase family 13 protein)
- mok13 (cell wall alpha-1,3-glucan synthase Mok13)
- ags1 (cell wall alpha-1,3-glucan synthase Ags1)
- mok12 (spore wall alpha-1,3-glucan synthase Mok12)
